Organism: Rattus norvegicus
Source: miEAA, GO Annotations indirect mature

microRNAs (8):
rno-miR-1-3p rno-miR-103-3p rno-miR-107-3p rno-miR-19b-3p rno-miR-29a-3p rno-miR-29b-3p rno-miR-29c-3p rno-miR-7a-5p

microRNA set: cholesterol biosynthetic process (GO:0006695)
